Organism: Rattus norvegicus
Source: Alliance of Genome Resources disease annotations
Evidence codes: IEA electronic annotation

Associated genes (1):
- Tfap2a (transcription factor AP-2 alpha): implicated via orthology, IEA based on TFAP2A (Hsa)

Disease: branchiooculofacial syndrome
A syndrome that is characterized by low birth weight and growth retardation, bilateral branchial clefts.
Identifier: DOID:0050691
Synonyms: BOFS; BOF syndrome; branchial clefts with characteristic facies, growth retardation, imperforate nasolacrimal duct, and premature aging; branchio oculo facial syndrome; hemangiomatous branchial clefts lip pseudocleft syndrome; lip pseudocleft hemangiomatous branchial cyst syndrome
Parent terms: is a autosomal dominant disease; is a syndrome; is a Multiple Abnormalities
